Organism: Homo sapiens
Source: Enrichr library BioPlex 2017
Set type: proteins that physically interact with the named protein or belong to its complex
Resource: http://bioplex.hms.harvard.edu/

Genes (25):
- ALG2 (ALG2 alpha-1,3/1,6-mannosyltransferase)
- AP1M1 (adaptor related protein complex 1 subunit mu 1)
- ARF6 (ARF GTPase 6)
- DENND11 (DENN domain containing 11)
- DOCK5 (dedicator of cytokinesis 5)
- GALNT2 (polypeptide N-acetylgalactosaminyltransferase 2)
- GGH (gamma-glutamyl hydrolase)
- GOPC (golgi associated PDZ and coiled-coil motif containing)
- GPD1L (glycerol-3-phosphate dehydrogenase 1 like)
- GPN3 (GPN-loop GTPase 3)
- HSPA12A (heat shock protein family A (Hsp70) member 12A)
- INTS1 (integrator complex subunit 1)
- INTS4 (integrator complex subunit 4)
- INTS5 (integrator complex subunit 5)
- IPO13 (importin 13)
- LARS2 (leucyl-tRNA synthetase 2, mitochondrial)
- LTN1 (listerin E3 ubiquitin protein ligase 1)
- MDN1 (midasin AAA ATPase 1)
- PI4KA (phosphatidylinositol 4-kinase alpha)
- RAB3A (RAB3A, member RAS oncogene family)
- RAB3B (RAB3B, member RAS oncogene family)
- RHBDD3 (rhomboid domain containing 3)
- RRAGB (Ras related GTP binding B)
- RUFY1 (RUN and FYVE domain containing 1)
- XPR1 (xenotropic and polytropic retrovirus receptor 1)

Gene set: TGOLN2
